Organism: Aspergillus nidulans FGSC A4
Source: Gene Ontology annotations
Aspect: biological process
Evidence codes: IMP mutant phenotype

Genes annotated directly (1):
- mdpG: acts upstream of or within, IMP PMID:21658102

GO term: emodin biosynthetic process
The chemical reactions and pathways resulting in the formation of emodin.
Identifier: GO:1900575
Synonyms: emodin anabolism; emodin biosynthesis; emodin formation; emodin synthesis
Parent terms: is a ketone biosynthetic process; is a secondary metabolite biosynthetic process; is a phenol-containing compound biosynthetic process
